response to estradiol
Macaca mulatta, Gene Ontology annotations

Any process that results in a change in state or activity of a cell or an organism (in terms of movement, secretion, enzyme production, gene expression, etc.) as a result of stimulus by estradiol, a C18 steroid hormone hydroxylated at C3 and C17 that acts as a potent estrogen.

Identifier: GO:0032355
Synonyms: response to E2 stimulus; response to estradiol stimulus
Parent terms: is a response to lipid; is a response to oxygen-containing compound
Child terms with annotated genes: cellular response to estradiol stimulus (21)
Aspect: biological process
Evidence codes: IBA biological aspect of ancestor; IEA electronic annotation; ISS sequence or structural similarity

Genes annotated directly (3):
- CYP19A1 (cytochrome P450 family 19 subfamily A member 1): involved in, IBA
- TGFB1 (transforming growth factor beta 1): involved in, IEA; ISS
- A0A1D5RF97: involved in, IBA

Genes annotated directly: involved in, IEA (7):
- CTNNB1 (catenin beta 1)
- ESR1 (estrogen receptor 1)
- FOXA1 (forkhead box A1)
- PTGFR (prostaglandin F receptor)
- SOCS2 (suppressor of cytokine signaling 2)
- STAT3 (signal transducer and activator of transcription 3)
- STAT5B (signal transducer and activator of transcription 5B)

Further genes annotated to more specific terms (20):
CCDC62, CRHBP, EGFR, ESR2, GPER1, H2AZ1, KAT5, LCOR, MIMS2, MYOD1, MYOG, NCOA3, NRIP1, POU4F1, RAMP3, RUVBL2, SFRP1, SSTR1, SSTR2, ZNF703
